Relations of Homo sapiens NPM1 in curated interaction databases, through Pathway Commons (part 2 of 3)

NPM1 interacts with HNRNPM (BioGRID) [PMID 20431927, 35831314]; HNRNPR (BioGRID/HPRD) [PMID 15848144, 22939629, 35831314]; HNRNPU (IntAct/DIP/BioGRID/HPRD) [PMID 15848144, 18212063, 20080577, 20431927, 22939629, 24502978 and 1 more]; HOXA7 (IntAct/BioGRID) [PMID 21988832]; HP1BP3 (IntAct/BioGRID) [PMID 26186194, 26496610]; HR (BioGRID) [PMID 20211142]; HSF1 (BioGRID) [PMID 36339263]; HSP90AA1 (IntAct/BioGRID) [PMID 15047060, 23402259]; HSP90AB1 (IntAct/BioGRID) [PMID 15047060, 23402259]; HSPA1A (BioGRID) [PMID 32687490, 34079125]; HSPA1B (BioGRID) [PMID 32687490, 34079125]; HSPA4 (BioGRID) [PMID 23402259, 35831314]; HSPA5 (BioGRID) [PMID 23402259, 35831314, 36042349]; HSPA7 (BioGRID) [PMID 32687490, 34079125]; HSPA8 (IntAct/BioGRID) [PMID 15047060, 30532072, 32687490]; HSPA9 (BioGRID) [PMID 22022577, 35831314]; HSPB1 (BioGRID) [PMID 23402259, 30532072]; HSPD1 (IntAct) [PMID 14968112, 15047060]; HUWE1 (BioGRID) [PMID 25147182]; IARS1 (BioGRID) [PMID 35271311]; ICAM1 (BioGRID) [PMID 23463506]; IFI44L (HPRD) [PMID 15848144]; IFRD2 (IntAct/BioGRID) [PMID 26496610]; IGF2BP2 (BioGRID) [PMID 35271311]; IGF2BP3 (IntAct/BioGRID) [PMID 26496610, 35031058].
NPM1 interacts with IGSF8 (BioGRID) [PMID 23463506]; IKBKE (IntAct) [PMID 17353931]; IKZF1 (BioGRID) [PMID 35583604]; IKZF3 (BioGRID) [PMID 35583604]; IKZF5 (BioGRID) [PMID 35271311]; IL7R (IntAct/BioGRID) [PMID 30021884]; ILF3 (BioGRID) [PMID 29395067, 35271311]; IMP3 (BioGRID) [PMID 33961781]; IMP4 (BioGRID) [PMID 35271311]; IMPDH2 (BioGRID) [PMID 23402259]; IMPG1 (BioGRID) [PMID 23402259]; INO80B (BioGRID) [PMID 28561026]; INSL6 (IntAct) [PMID 14968112]; IPO5 (BioGRID) [PMID 23402259]; IPO9 (BioGRID) [PMID 23402259]; IQANK1 (IntAct) [PMID 24502978]; IRF1 (BioGRID) [PMID 21245151]; IRF7 (IntAct) [PMID 14968112]; IRS1 (IntAct/HPRD) [PMID 8633037, 14968112]; IRS4 (IntAct) [PMID 14968112]; IRX4 (BioGRID) [PMID 11382777]; ISG20L2 (BioGRID) [PMID 35271311]; ITFG1 (BioGRID) [PMID 25437307]; ITGA4 (BioGRID) [PMID 22623428]; ITGB1 (IntAct/BioGRID) [PMID 30021884].
NPM1 interacts with ITGB1BP2 (BioGRID) [PMID 15604093, 25036637]; ITK (IntAct) [PMID 14968112]; ITPR3 (IntAct) [PMID 14968112]; JADE3 (IntAct/BioGRID) [PMID 26496610]; JAK1 (BioGRID) [PMID 23402259]; JAK2 (IntAct) [PMID 14968112]; JAK3 (IntAct) [PMID 14968112]; JPH2 (IntAct/BioGRID) [PMID 30021884]; JUN (BIND/IntAct) [PMID 15546613, 25609649]; JUNB (BioGRID) [PMID 21822216]; JUP (BioGRID) [PMID 35831314]; KAT2B (BioGRID) [PMID 9445475, 14581481, 17475621]; KAT6A (BioGRID) [PMID 36180891]; KCTD17 (BioGRID) [PMID 23402259]; KCTD2 (BioGRID) [PMID 23402259]; KCTD5 (BioGRID) [PMID 23402259, 33961781]; KDM5A (BIND/BioGRID) [PMID 11358960, 15949438]; KDR (BioGRID) [PMID 23402259]; KEAP1 (BioGRID) [PMID 23402259]; KHDRBS1 (BioGRID) [PMID 30532072]; KIF11 (BioGRID) [PMID 23402259]; KIF14 (BioGRID) [PMID 31586073]; KIF20A (BioGRID) [PMID 31586073]; KIF22 (IntAct/BioGRID) [PMID 30021884]; KIF23 (BioGRID) [PMID 31586073].
NPM1 interacts with KLF5 (BioGRID) [PMID 16102021, 16224062, 18466769, 21383775]; KLK6 (IntAct) [PMID 32814053]; KMT2A (IntAct/BioGRID) [PMID 30021884]; KNOP1 (BioGRID) [PMID 26186194, 33961781, 35271311]; KPNA1 (IntAct/BioGRID/HPRD) [PMID 14759373, 20701745, 22863883, 35831314]; KPNA2 (IntAct) [PMID 20965181]; KPNA3 (IntAct/BioGRID/HPRD) [PMID 14759373, 20701745, 35271311, 35831314]; KPNA4 (IntAct) [PMID 20701745]; KPNB1 (IntAct) [PMID 15047060]; KRI1 (BioGRID) [PMID 35271311]; KRR1 (BioGRID) [PMID 35271311]; KRT18 (IntAct/BioGRID) [PMID 14968112, 35831314]; KRT74 (IntAct) [PMID 14968112]; KTN1 (BioGRID) [PMID 23402259, 35271311]; LAMB2 (BioGRID) [PMID 23402259]; LAMP2 (BioGRID) [PMID 22939629]; LARP1 (IntAct/BioGRID) [PMID 26496610, 35271311]; LARP4 (IntAct/BioGRID) [PMID 26496610, 30021884, 35271311]; LARP4B (IntAct/BioGRID) [PMID 26496610]; LARP7 (BioGRID) [PMID 26725010, 29845934]; LAS1L (BioGRID) [PMID 33961781, 35271311]; LCK (IntAct/BioGRID) [PMID 15047060, 34079125]; LECT2 (IntAct/BioGRID) [PMID 30021884]; LEMD1 (IntAct/BioGRID) [PMID 30021884]; LGALS1 (BioGRID) [PMID 23402259].
NPM1 interacts with LGR4 (BioGRID) [PMID 24639526]; LIMCH1 (BioGRID) [PMID 22863883]; LIMD1 (BioGRID) [PMID 20133701]; LIN28A (IntAct) [PMID 34816099]; LIN54 (IntAct) [PMID 17531812]; LINC01554 (BioGRID) [PMID 30809309]; LLGL1 (BioGRID) [PMID 23402259]; LMNA (BioGRID/HPRD) [PMID 14759373, 25948554, 35831314]; LMNB1 (IntAct/BioGRID) [PMID 14968112, 35271311]; LMO7 (DIP) [PMID 20080577]; LMOD1 (IntAct/BioGRID) [PMID 30021884]; LOXL2 (BioGRID) [PMID 31409639]; LRIF1 (BioGRID) [PMID 17455211]; LRPPRC (IntAct) [PMID 15047060, 24502978]; LRRC15 (BioGRID) [PMID 30532072]; LRRC31 (BioGRID) [PMID 33005030]; LRRC59 (BioGRID) [PMID 32788342]; LRRK2 (IntAct) [PMID 23075850, 31046837]; LTN1 (IntAct/BioGRID) [PMID 30021884]; LUC7L (BioGRID) [PMID 33961781]; LYAR (IntAct/BioGRID) [PMID 17353931, 26186194, 35271311]; MACROH2A1 (IntAct/BioGRID) [PMID 24502978, 33961781]; MACROH2A2 (BioGRID) [PMID 30532072, 35271311]; MAGEB2 (BioGRID) [PMID 35271311]; MAGED2 (BioGRID) [PMID 25349213].
NPM1 interacts with MAK16 (IntAct/BioGRID) [PMID 26186194, 28514442, 33961781]; MALT1 (BioGRID) [PMID 34079125]; MAP1B (BioGRID) [PMID 23402259]; MAP1LC3A (IntAct) [PMID 20562859]; MAP1LC3B (IntAct) [PMID 20562859]; MAP2K3 (IntAct/BioGRID) [PMID 27684187, 31980649]; MAP2K4 (IntAct) [PMID 14968112]; MAP2K7 (IntAct) [PMID 14968112]; MAP3K1 (IntAct) [PMID 14968112]; MAP3K14 (IntAct) [PMID 14743216]; MAP3K5 (IntAct) [PMID 14968112]; MAPK1 (BioGRID) [PMID 12048211]; MAPK14 (BioGRID) [PMID 27142525]; MAPK6 (BioGRID) [PMID 21900206]; MAPK8IP3 (IntAct) [PMID 14968112]; MAPT (IntAct) [PMID 26269332, 35063084]; MARK1 (IntAct) [PMID 14968112]; MARS1 (BioGRID) [PMID 35271311]; MATN2 (BioGRID) [PMID 27684187]; MAX (BioGRID) [PMID 35831314]; MBD3 (BioGRID) [PMID 24821728]; MBD5 (BioGRID) [PMID 36180891]; MBD6 (BioGRID) [PMID 36180891]; MC4R (BioGRID) [PMID 21822216]; MCAM (IntAct/BioGRID) [PMID 30021884].
NPM1 interacts with MCC (IntAct) [PMID 17353931]; MCM2 (BioGRID) [PMID 25963833]; MCM5 (BIND) [PMID 16109380]; MCRS1 (BioGRID) [PMID 32296183]; MDK (BioGRID) [PMID 35271311]; MDM2 (IntAct/BioGRID/HPRD) [PMID 15144954, 22510990, 23039052, 26776160, 31406141, 33495326]; MECR (BioGRID) [PMID 9795230]; MED1 (BioGRID) [PMID 10760302, 17641689, 21478865]; MED10 (IntAct) [PMID 15175163]; MED19 (IntAct) [PMID 15175163]; MED23 (BIND) [PMID 15893730]; MED25 (BioGRID) [PMID 17641689]; MED29 (IntAct) [PMID 15175163]; MED6 (BioGRID) [PMID 15808511]; MED9 (IntAct) [PMID 15175163]; MEN1 (BioGRID) [PMID 35850772]; MEP1B (IntAct) [PMID 14968112]; MEPCE (IntAct/BioGRID) [PMID 26496610, 29845934]; METTL14 (IntAct/BioGRID) [PMID 29507755]; METTL3 (IntAct/BioGRID) [PMID 29507755]; MEX3C (IntAct) [PMID 22863774]; MICAL1 (IntAct/BioGRID) [PMID 30021884]; MICALL2 (BioGRID) [PMID 36307841]; MID1 (BioGRID) [PMID 18172692]; MINDY4 (BioGRID) [PMID 29795372].
NPM1 interacts with MKI67 (IntAct/BioGRID/HPRD) [PMID 15848144, 26496610, 35271311]; MME (IntAct) [PMID 15047060]; MMS19 (BioGRID) [PMID 11279242]; MOGS (BioGRID) [PMID 35271311]; MOV10 (BioGRID) [PMID 22658674]; MPG (IntAct/BioGRID) [PMID 26496610]; MPHOSPH10 (BioGRID) [PMID 33961781, 35271311]; MRPL10 (BioGRID) [PMID 23402259]; MRPL11 (BioGRID) [PMID 23402259]; MRPL12 (BioGRID) [PMID 23402259]; MRPL18 (BioGRID) [PMID 23402259]; MRPL19 (BioGRID) [PMID 23402259]; MRPL20 (BioGRID) [PMID 35271311]; MRPL21 (BioGRID) [PMID 35271311]; MRPL24 (BioGRID) [PMID 23402259, 35271311]; MRPL28 (BioGRID) [PMID 23402259]; MRPL3 (BioGRID) [PMID 35271311]; MRPL37 (BioGRID) [PMID 23402259]; MRPL38 (BioGRID) [PMID 23402259]; MRPL39 (BioGRID) [PMID 23402259, 35271311]; MRPL41 (BioGRID) [PMID 35271311]; MRPL43 (BioGRID) [PMID 23402259]; MRPL44 (BioGRID) [PMID 23402259, 35271311]; MRPL46 (BioGRID) [PMID 23402259]; MRPL47 (BioGRID) [PMID 35271311].
NPM1 interacts with MRPL49 (BioGRID) [PMID 23402259]; MRPL50 (BioGRID) [PMID 23402259]; MRPL52 (BioGRID) [PMID 23402259]; MRPL53 (BioGRID) [PMID 23402259]; MRPL54 (BioGRID) [PMID 23402259]; MRPL58 (BioGRID) [PMID 23402259]; MRPS17 (BioGRID) [PMID 35271311]; MRPS18B (BioGRID) [PMID 35271311]; MRPS22 (IntAct/BioGRID) [PMID 26496610, 35271311]; MRPS23 (BioGRID) [PMID 35271311]; MRPS25 (BioGRID) [PMID 35271311]; MRPS26 (BioGRID) [PMID 23402259, 35271311]; MRPS27 (BioGRID) [PMID 35271311]; MRPS30 (BioGRID) [PMID 23402259]; MRPS34 (BioGRID) [PMID 35271311]; MRPS9 (BioGRID) [PMID 35271311]; MRTO4 (BioGRID) [PMID 18212063]; MSN (BioGRID) [PMID 35271311]; MTA2 (BioGRID) [PMID 24821728]; MTDH (BioGRID) [PMID 22199357, 35271311]; MTF1 (BioGRID) [PMID 28416769]; MTG2 (BioGRID) [PMID 33961781]; MTHFD1L (IntAct/BioGRID) [PMID 26496610]; MTIF2 (IntAct) [PMID 14968112]; MTPAP (IntAct/BioGRID) [PMID 26496610].
NPM1 interacts with MUS81 (IntAct/BioGRID) [PMID 26496610]; MYBBP1A (IntAct/BioGRID) [PMID 21297583, 26186194, 26496610, 28514442, 33961781, 35271311]; MYC (BIND/DIP/BioGRID) [PMID 15944709, 20208519, 29467282, 32140074, 35013218, 36424410]; MYCBP (BioGRID) [PMID 23402259]; MYCN (BioGRID) [PMID 35013218]; MYH10 (BioGRID) [PMID 35831314]; MYL12A (IntAct) [PMID 15047060]; MYL6 (IntAct) [PMID 15047060]; MYLK (IntAct) [PMID 14968112]; MYO1C (BioGRID) [PMID 35271311]; MYO5A (BioGRID) [PMID 35271311]; MYO9B (BioGRID) [PMID 35271311]; MYT1 (IntAct/BioGRID) [PMID 30021884]; NAA40 (BioGRID) [PMID 33916271]; NAP1L1 (IntAct/BioGRID) [PMID 22939629, 24502978]; NAP1L4 (IntAct/BioGRID) [PMID 22939629, 26496610]; NAPA (IntAct) [PMID 28877994]; NAPG (IntAct) [PMID 28877994]; NAT10 (IntAct/BioGRID) [PMID 26496610]; NCAPG (IntAct/BioGRID) [PMID 14968112]; NCAPH (BioGRID) [PMID 35271311]; NCBP2 (IntAct) [PMID 32960270]; NCKAP1 (BioGRID) [PMID 35271311]; NCL (IntAct/BioGRID/HPRD) [PMID 8620867, 10503877, 15047060, 15848144, 16648475, 20431927 and 7 more]; NCOA1 (BioGRID) [PMID 9121466, 9192892, 10082574, 10454579, 10760302, 17363140 and 3 more].
NPM1 interacts with NCOA2 (BioGRID) [PMID 9192892, 9430642, 12503607, 12612084]; NCOA3 (BioGRID) [PMID 9192892, 9346901, 15604093, 16456540, 17475621, 19144644 and 1 more]; NCOA6 (IntAct/BioGRID) [PMID 10567404, 10823961, 10866662, 11158331]; NCOR1 (BioGRID) [PMID 7566114, 9121466, 9486655, 9531570, 10336495, 10882117 and 6 more]; NCOR2 (BioGRID) [PMID 9256429, 9380707, 9415406, 10082574, 11929748, 15604093 and 2 more]; NDST4 (IntAct/BioGRID) [PMID 30021884]; NEK2 (BioGRID) [PMID 29863498]; NEPRO (IntAct/BioGRID) [PMID 26186194, 26472760, 28514442, 33961781, 35271311]; NFKB1 (IntAct) [PMID 25609649]; NFX1 (BioGRID) [PMID 31059266]; NFYA (BioGRID) [PMID 35831314]; NFYB (BioGRID) [PMID 35831314]; NFYC (BioGRID) [PMID 35831314]; NGDN (BioGRID) [PMID 33961781]; NGRN (IntAct/BioGRID) [PMID 30021884]; NIBAN1 (IntAct/BioGRID) [PMID 22510990]; NIFK (BioGRID) [PMID 26186194, 33961781, 34079125, 35271311]; NIP7 (BioGRID) [PMID 26186194, 33961781]; NIPSNAP1 (BioGRID) [PMID 23402259]; NKRF (IntAct/BioGRID) [PMID 26496610, 33961781]; NKX2-1 (BioGRID) [PMID 10617585]; NLE1 (BioGRID) [PMID 33961781]; NLRP7 (BioGRID) [PMID 33838681]; NMNAT1 (IntAct/BioGRID) [PMID 26186194, 28514442, 33961781]; NMRAL1 (BioGRID) [PMID 31796584].
NPM1 interacts with NOB1 (IntAct/BioGRID) [PMID 26496610]; NOC2L (IntAct/BioGRID) [PMID 26186194, 28514442, 33961781]; NOC3L (IntAct/BioGRID) [PMID 26186194, 28514442, 33961781]; NOL10 (BioGRID) [PMID 33961781]; NOL12 (BioGRID) [PMID 26186194, 33961781]; NOL6 (IntAct/BioGRID) [PMID 26496610]; NOL9 (BioGRID) [PMID 35271311]; NOLC1 (IntAct/HPRD) [PMID 15848144, 24502978]; NOM1 (BioGRID) [PMID 33961781]; NONO (BioGRID/HPRD) [PMID 15848144, 35831314]; NOP16 (BioGRID) [PMID 26186194, 33961781, 35271311]; NOP2 (IntAct/BioGRID/HPRD) [PMID 8089149, 15848144, 26186194, 28514442, 33961781]; NOP53 (IntAct/BioGRID) [PMID 26186194, 28514442, 33961781]; NOP56 (IntAct/BioGRID) [PMID 12777385, 26496610, 33961781, 34079125]; NOS2 (BioGRID) [PMID 23438482]; NPAS2 (BioGRID) [PMID 11439184]; NPM2 (IntAct/BioGRID) [PMID 25416956, 26871637, 28514442, 31515488, 32296183, 33961781]; NPM3 (IntAct/BioGRID) [PMID 22362753, 22939629, 23402259, 24981860, 26186194, 26344197 and 4 more]; NR0B2 (BioGRID) [PMID 8650544, 9773978]; NR1H2 (BioGRID) [PMID 15604093]; NR2C1 (BioGRID) [PMID 32296183]; NR2C2 (BioGRID) [PMID 30463901]; NR2E3 (BioGRID) [PMID 10611353]; NRBF2 (BioGRID) [PMID 10786636]; NRIP1 (BioGRID) [PMID 8887632, 10082574, 12503607, 12549917, 14581481, 25416956].
NPM1 interacts with NSA2 (BioGRID) [PMID 26186194, 33961781]; NSD1 (BioGRID) [PMID 23975195, 35271311]; NSD2 (BioGRID) [PMID 31248990, 33961781, 35271311]; NSUN2 (IntAct/BioGRID) [PMID 17215513, 26496610]; NTRK1 (BioGRID) [PMID 25921289]; NUDCD1 (BioGRID) [PMID 23402259]; NUDCD2 (BioGRID) [PMID 32665550]; NUDT21 (BioGRID) [PMID 23402259]; NUFIP2 (BioGRID) [PMID 35271311]; NUMA1 (IntAct/BioGRID) [PMID 14968112]; NUP205 (IntAct) [PMID 24502978]; NUP43 (BioGRID) [PMID 37689310]; NUP50 (BioGRID) [PMID 16648475]; NUP62 (BioGRID) [PMID 16648475]; NUP98 (IntAct/BioGRID) [PMID 14968112]; NUPR1 (BioGRID) [PMID 32780723]; NVL (IntAct/BioGRID) [PMID 26186194, 26496610, 28514442, 33961781]; NXF1 (BioGRID) [PMID 22658674, 29395067]; OASL (BioGRID) [PMID 33961781]; OBSL1 (BioGRID) [PMID 24711643]; OGT (BioGRID) [PMID 32994395]; OPA1 (IntAct/BioGRID) [PMID 30021884]; ORC1 (BIND) [PMID 16109380]; ORC2 (BIND) [PMID 16109380]; ORC4 (BIND) [PMID 16109380].
NPM1 interacts with OSBP (BioGRID) [PMID 22863883]; OSBPL1A (BioGRID) [PMID 23402259]; OTUB1 (BioGRID) [PMID 18954305]; OTUB2 (BioGRID) [PMID 34671086]; PA2G4 (IntAct/BioGRID) [PMID 15064750, 17951246, 19037095, 19946338, 26496610]; PABPC1 (BioGRID) [PMID 35831314]; PABPC4 (IntAct/BioGRID) [PMID 26496610]; PABPN1 (IntAct) [PMID 21822216]; PADI4 (BioGRID) [PMID 19843866]; PAGE4 (BioGRID) [PMID 32698014]; PAK1IP1 (BioGRID) [PMID 26186194, 33961781]; PAK4 (IntAct) [PMID 29100370]; PAN2 (BioGRID) [PMID 23398456]; PAPOLA (IntAct) [PMID 21822216]; PAPOLG (BioGRID) [PMID 21822216]; PARD6B (BioGRID) [PMID 23402259]; PARK7 (BioGRID) [PMID 23402259]; PARP1 (BioGRID/HPRD) [PMID 9642267, 14759373, 15808511, 15848144, 18259216, 34079125 and 1 more]; PBRM1 (BioGRID) [PMID 33961781]; PC (BioGRID) [PMID 20431927]; PCBP1 (BioGRID) [PMID 23402259, 27684187]; PCDH7 (BioGRID) [PMID 36762613]; PDCD11 (IntAct/BioGRID) [PMID 26496610, 33961781, 35271311]; PDCD4 (BioGRID) [PMID 35271311]; PDE4DIP (IntAct/BioGRID) [PMID 30021884].
NPM1 interacts with PDLIM5 (IntAct) [PMID 14968112]; PDX1 (IntAct) [PMID 14968112]; PDZD8 (BioGRID) [PMID 35271311]; PEG10 (BioGRID) [PMID 34079125]; PELP1 (IntAct/BioGRID) [PMID 21326211, 26186194, 33961781]; PES1 (BioGRID) [PMID 35271311]; PFN1 (BioGRID) [PMID 33596420]; PFN2 (BioGRID) [PMID 35831314]; PGR (IntAct) [PMID 33846359]; PHB1 (IntAct/BioGRID) [PMID 15047060, 19725029, 27025967]; PHF6 (BioGRID) [PMID 22720776]; PHF8 (BioGRID) [PMID 20548336]; PHGDH (IntAct) [PMID 28877994]; PIAS1 (HPRD) [PMID 15848144]; PIH1D1 (BioGRID) [PMID 28515276]; PIK3CG (BioGRID) [PMID 17595318]; PIK3R1 (BioGRID) [PMID 14968112, 17595318]; PIK3R2 (IntAct) [PMID 14968112]; PIKFYVE (IntAct/BioGRID) [PMID 30021884]; PIN1 (BioGRID) [PMID 15670742]; PINK1 (BioGRID) [PMID 31300519]; PINX1 (IntAct) [PMID 17353931, 28255170]; PKM (BioGRID) [PMID 23402259]; PKP3 (BioGRID) [PMID 30532072]; PLCB2 (IntAct) [PMID 14968112].
NPM1 interacts with PLCG1 (IntAct/BioGRID) [PMID 9819383, 14968112]; PLCG2 (HPRD) [PMID 9819383]; PLCZ1 (IntAct/BioGRID) [PMID 30021884]; PLD3 (BioGRID) [PMID 34079125]; PLEKHA4 (BioGRID) [PMID 31091453]; PLEKHA7 (IntAct) [PMID 28877994]; PLEKHF2 (BioGRID) [PMID 32296183]; PLK1 (HPRD) [PMID 15190079]; PML (BioGRID) [PMID 10610177, 10882117, 11050004, 16540467, 17560333, 18073335 and 3 more]; PMS2 (IntAct/BioGRID) [PMID 30021884]; PNO1 (IntAct/BioGRID) [PMID 26496610, 35271311]; PNRC1 (IntAct/BioGRID) [PMID 30021884]; POC5 (IntAct) [PMID 35709258]; POLR1G (BioGRID) [PMID 34079125]; POLR2A (BIND) [PMID 15899964]; POLR2D (BIND) [PMID 15893730]; POLR2E (BioGRID) [PMID 23402259]; POLR2H (BioGRID) [PMID 35831314]; POLRMT (BioGRID) [PMID 35271311]; POP1 (IntAct/BioGRID) [PMID 26186194, 28514442, 33961781, 35271311]; POP4 (IntAct/BioGRID) [PMID 26186194, 28514442, 33961781, 35271311]; POP7 (IntAct/BioGRID) [PMID 26186194, 28514442]; POU2F1 (BioGRID) [PMID 10480874]; PPA1 (BioGRID) [PMID 23402259]; PPAN (IntAct/BioGRID) [PMID 26186194, 28514442, 33961781].
NPM1 interacts with PPARG (BioGRID) [PMID 32296183, 32929351]; PPIA (BioGRID) [PMID 25678563]; PPID (IntAct/BioGRID) [PMID 14968112]; PPIL4 (BioGRID) [PMID 23402259]; PPM1G (BioGRID) [PMID 23402259]; PPP1CC (BioGRID) [PMID 23402259, 35271311]; PPP1R12A (BioGRID) [PMID 35831314]; PPP2CA (BioGRID) [PMID 23402259]; PPP2R1A (BioGRID) [PMID 18172692]; PPP2R5E (IntAct) [PMID 14968112]; PRAM1 (BioGRID) [PMID 21803845, 27419624]; PRAME (BioGRID) [PMID 16179254]; PRC1 (BioGRID) [PMID 31586073]; PRDM10 (BioGRID) [PMID 35271311]; PRDX4 (BioGRID) [PMID 23402259]; PRDX6 (BioGRID) [PMID 15604093, 23402259]; PRKAR1A (BioGRID) [PMID 23402259]; PRKCA (BioGRID) [PMID 23402259]; PRKCI (BioGRID) [PMID 23402259]; PRKCZ (IntAct/BioGRID) [PMID 23402259, 29491746, 31980649]; PRKDC (DIP/BioGRID/HPRD) [PMID 15848144, 20080577, 35831314]; PRKN (IntAct/BioGRID) [PMID 24244333, 25959826, 32929329, 35256949]; PRKRA (BioGRID) [PMID 35271311]; PRMT1 (BioGRID) [PMID 34728620]; PRMT2 (IntAct) [PMID 12039952].
NPM1 interacts with PROS1 (BioGRID) [PMID 23402259]; PRP4K (BioGRID) [PMID 33961781]; PRPF6 (BioGRID) [PMID 22939629]; PRPF8 (BioGRID/HPRD) [PMID 15848144, 28515276]; PRRC2A (BioGRID) [PMID 35271311]; PRRC2B (BioGRID) [PMID 35271311]; PRRC2C (BioGRID) [PMID 35271311, 35831314]; PSAP (BioGRID) [PMID 35831314]; PSIP1 (IntAct/BioGRID) [PMID 26496610]; PSMA3 (BioGRID) [PMID 30009671]; PSMC4 (IntAct/BioGRID) [PMID 21988832, 23402259]; PSMC5 (BioGRID) [PMID 8598193, 8603043, 12503607, 19144644, 23402259]; PSMD1 (BioGRID) [PMID 23402259]; PSMD12 (BioGRID) [PMID 23402259]; PSMD4 (BioGRID) [PMID 23402259]; PSMD9 (BioGRID) [PMID 34077860]; PSME3 (BioGRID) [PMID 23402259]; PSMG1 (BioGRID) [PMID 34079125]; PSPC1 (BioGRID) [PMID 30532072]; PTBP1 (IntAct/BioGRID) [PMID 16376875]; PTCD3 (BioGRID) [PMID 35831314]; PTPA (BioGRID) [PMID 27142525]; PTPN12 (IntAct/BioGRID) [PMID 31980649]; PTPN14 (BioGRID) [PMID 23402259]; PTPRK (IntAct) [PMID 14968112].
NPM1 interacts with PUM3 (IntAct/BioGRID) [PMID 26186194, 26496610, 28514442, 33961781, 35271311]; PWP1 (BioGRID) [PMID 26186194, 35271311]; PWP2 (IntAct) [PMID 24502978]; PYGB (BioGRID) [PMID 23402259]; QARS1 (BioGRID) [PMID 35271311]; R3HDM4 (IntAct/BioGRID) [PMID 30021884]; RAB1A (IntAct/BioGRID) [PMID 24502978, 35831314]; RAB21 (BioGRID) [PMID 34079125]; RAB35 (IntAct) [PMID 14968112]; RACK1 (IntAct/BioGRID) [PMID 15047060, 26496610]; RAD17 (IntAct) [PMID 14968112]; RAD18 (BioGRID) [PMID 31076518]; RAD50 (BioGRID) [PMID 35831314]; RAF1 (BioGRID) [PMID 36244648]; RALY (IntAct) [PMID 24502978]; RALYL (IntAct) [PMID 24502978]; RAN (IntAct) [PMID 15047060]; RANBP6 (BioGRID) [PMID 23402259]; RARA (BioGRID) [PMID 18212063]; RARB (BioGRID) [PMID 22022577, 28514442, 33961781]; RARG (BioGRID) [PMID 28514442, 33961781]; RB1 (BIND/IntAct/DIP/BioGRID) [PMID 10220582, 15949438, 17535915, 18259216]; RBBP4 (DIP/BioGRID) [PMID 20080577, 23402259]; RBBP7 (DIP) [PMID 20080577]; RBL2 (BIND) [PMID 15525513, 15949438].
NPM1 interacts with RBM11 (BioGRID) [PMID 34079125]; RBM19 (BioGRID) [PMID 33961781]; RBM28 (IntAct/BioGRID) [PMID 26186194, 28514442, 33961781, 35271311]; RBM3 (BioGRID) [PMID 30532072]; RBM34 (IntAct/BioGRID) [PMID 26186194, 28514442, 33961781, 35271311]; RBM39 (BioGRID) [PMID 28302793]; RBM42 (BioGRID) [PMID 35271311]; RBM44 (IntAct/BioGRID) [PMID 30021884]; RBM45 (IntAct/BioGRID) [PMID 26979993]; RBM8A (BioGRID) [PMID 35271311]; RBMX2 (BioGRID) [PMID 26186194, 33961781]; RBX1 (BioGRID) [PMID 30349055]; RC3H1 (BioGRID) [PMID 26170170, 30209976]; RC3H2 (BioGRID) [PMID 30209976]; RCHY1 (BioGRID) [PMID 34091597]; RCL1 (BioGRID) [PMID 35271311]; RCOR1 (BioGRID) [PMID 23402259]; RDX (BioGRID) [PMID 35831314]; RECQL4 (BioGRID) [PMID 29229926, 34921745]; RELA (IntAct/BioGRID) [PMID 14743216, 19074833, 21988832]; REST (BioGRID) [PMID 27976729]; REXO4 (IntAct/BioGRID) [PMID 26186194, 28514442, 33961781, 35271311]; RFC1 (BioGRID) [PMID 33961781, 35271311]; RFC2 (BioGRID) [PMID 35271311]; RFC3 (BioGRID) [PMID 35271311].
NPM1 interacts with RFC4 (BioGRID) [PMID 18212063, 35271311]; RFC5 (BioGRID) [PMID 35271311]; RHOBTB1 (BIND) [PMID 15949438]; RIC1 (IntAct) [PMID 24502978]; RICTOR (BioGRID) [PMID 35973513]; RIN3 (IntAct/BioGRID) [PMID 32552912]; RIOX1 (BioGRID) [PMID 33961781]; RIOX2 (BioGRID) [PMID 35271311]; RIPK1 (BioGRID) [PMID 35370472]; RNF113A (BioGRID) [PMID 35819319]; RNF31 (BioGRID) [PMID 27545878]; RNF4 (BioGRID) [PMID 29180619]; RNF8 (BioGRID) [PMID 35831895]; RNH1 (BioGRID) [PMID 23402259]; RNR1 (BioGRID) [PMID 29806702]; RO60 (BioGRID) [PMID 35271311]; RP1 (IntAct/BioGRID) [PMID 30021884]; RPA1 (BioGRID) [PMID 24332808, 35831314]; RPA2 (BioGRID) [PMID 24332808]; RPA3 (BioGRID) [PMID 24332808]; RPF1 (IntAct/BioGRID) [PMID 26186194, 28514442, 33961781]; RPF2 (IntAct/BioGRID) [PMID 26186194, 28514442, 33961781, 35271311]; RPGR (HPRD) [PMID 15772089]; RPL10 (IntAct/BioGRID) [PMID 23402259, 26496610]; RPL10A (IntAct/BioGRID) [PMID 26186194, 26496610, 28514442, 33961781].
NPM1 interacts with RPL10L (BioGRID) [PMID 22939629]; RPL11 (IntAct/BioGRID) [PMID 15047060, 26496610, 35831314]; RPL13 (IntAct/BioGRID) [PMID 26496610, 35271311]; RPL13A (IntAct/BioGRID) [PMID 26496610, 33961781]; RPL14 (IntAct/BioGRID) [PMID 22939629, 26496610, 35271311]; RPL15 (IntAct/BioGRID) [PMID 26496610, 33961781, 35271311]; RPL17 (IntAct/BioGRID) [PMID 26496610, 35271311]; RPL18 (IntAct/BioGRID) [PMID 15047060, 26496610, 33961781]; RPL18A (IntAct/BioGRID) [PMID 26496610, 27184079]; RPL19 (IntAct/BioGRID) [PMID 26496610, 33961781]; RPL21 (IntAct/BioGRID) [PMID 26496610]; RPL22 (IntAct/BioGRID) [PMID 15047060, 26496610, 35271311]; RPL22L1 (BioGRID) [PMID 35271311]; RPL23 (BioGRID) [PMID 25349213]; RPL23A (IntAct/BioGRID) [PMID 26186194, 26496610, 28514442, 33961781, 34079125]; RPL23AP32 (BioGRID) [PMID 33961781]; RPL24 (IntAct/BioGRID) [PMID 22939629, 26496610]; RPL26L1 (IntAct/BioGRID) [PMID 26186194, 28514442, 33961781]; RPL27 (IntAct/BioGRID) [PMID 26496610]; RPL27A (IntAct/BioGRID) [PMID 26496610]; RPL28 (BioGRID) [PMID 35271311]; RPL29 (IntAct/BioGRID) [PMID 26496610]; RPL3 (IntAct/BioGRID) [PMID 26186194, 26496610, 28514442, 33961781]; RPL31 (BioGRID) [PMID 34079125, 35271311]; RPL32 (IntAct/BioGRID) [PMID 26496610].